Organism: Xenopus tropicalis
Source: Alliance of Genome Resources disease annotations
Evidence codes: IEA electronic annotation

Associated genes (1):
- tecta (tectorin alpha gene 1): implicated via orthology, IEA based on TECTA (Hsa), Tecta (Mmu)

Disease: autosomal dominant nonsyndromic deafness 12
An autosomal dominant nonsyndromic deafness that is characterized by prelingual onset and mid-frequency hearing loss and has material basis in mutation in the TECTA gene on chromosome 11q23.
Identifier: DOID:0110544
Synonyms: autosomal dominant deafness 12; autosomal dominant deafness 8; autosomal dominant deafness 8/12; AUTOSOMAL DOMINANT NONSYNDROMIC HEARING LOSS 12; DFNA12; DFNA8
Parent terms: is a autosomal dominant nonsyndromic deafness
